Eye pain
Homo sapiens, DisGeNET, all sources

UMLS: C0151827
Class: Sign or Symptom

Score 0.3 or more (1):
POMC

Score 0.1 to 0.3 (7):
GNA11, GNAQ, CHST6, SCN9A, BAP1, SF3B1, CYSLTR2

Score below 0.1, mostly text-mined (2):
MME, CNTN3
